Gene set: MAPK11
Species: Homo sapiens
Database: Harmonizome dataset PhosphoSitePlus Substrates of Kinases
Description: mitogen-activated protein kinase 11. This gene encodes a member of a family of protein kinases that are involved in the integration of biochemical signals for a wide variety of cellular processes, including cell proliferation, differentiation, transcriptional regulation, and development. The encoded protein can be activated by proinflammatory cytokines and environmental stresses through phosphorylation by mitogen activated protein kinase kinases (MKKs). Alternative splicing results in multiple transcript variants. [provided by RefSeq, Mar 2014] (NCBI Entrez Gene Database, 5600)
Link: http://www.ncbi.nlm.nih.gov/gene/5600
Set type: kinase
Association: substrate-kinase associations from low-throughput or high-throughput phosphoproteomics data
Measurement: association by data aggregation

Genes (15):
- RPTOR (regulatory associated protein of MTOR complex 1)
- PRKCE (protein kinase C epsilon)
- ATF7 (activating transcription factor 7)
- SMARCD3 (SWI/SNF related BAF chromatin remodeling complex subunit D3)
- GYS1 (glycogen synthase 1)
- CCND3 (cyclin D3)
- EEF2K (eukaryotic elongation factor 2 kinase)
- STAT1 (signal transducer and activator of transcription 1)
- EWSR1 (EWS RNA binding protein 1)
- CDC25B (cell division cycle 25B)
- E2F1 (E2F transcription factor 1)
- NR3C1 (nuclear receptor subfamily 3 group C member 1)
- MAPKAPK5 (MAPK activated protein kinase 5)
- HNF4A (hepatocyte nuclear factor 4 alpha)
- EGFR (epidermal growth factor receptor)
